Organism: Homo sapiens
Source: ChEA3 tissue library, skin
Content: genes co-expressed with the factor in samples of this tissue

Co-expressed genes (300):
NAIP, RP5-966M1.5, RP11-124L9.2, UNC80, CH17-223I5.7, SPANXD, ERVW-1, CCDC125, TSGA10, BX004987.1, CTD-2353N24.1, ZNF670-ZNF695, TEX9, MTND4P11, TIGD1, GPR62, HEATR5B, FGF13, MED17, CCDC144BP, GADL1, NF1, C12orf76, RP11-956A19.1, AL023806.1,
ZNF519, KYNU, HELB, CTF2P, FAM241A, PTTG1P1, TTC34, ZNF471, PCDHA4, NOPCHAP1, KLRD1, AGO3, RBBP4P2, ANKRD26P4, FAM47E, KCNB1, CLN5, ALG11, ZNF780B, AP000769.1, TCAF2, SHISA9, PEX1, ZNF280D, OPHN1,
VPS13C, ZBTB37, SFT2D2, ZNF506, EYS, ANKRD20A5P, MDM4, DDHD1, B4GALNT2, SCAND2P, MYORG, PARGP1, TOGARAM2, RBM39, BIRC6, RBM28, WDR35, SCART1, KIAA1328, SMAD2, BOD1L1, CYB5R4, NFX1, ELMO1, APOL4,
STK33, AC008072.1, GOLGA2P11, HLA-DQA1, L2HGDH, WTIP, GAPVD1, TPTEP1, CCDC30, RP11-162G10.1, POLR1HASP, KRT8P23, DCAF16, ZNF800, CTD-2554C21.2, MTRFR, ZNF445, SUCLG2P4, PARP15, ABCC9, RP11-15J10.8, MON2, INO80C, C4BPB, ACOT11,
MORC4, ATP6V0A2, DPY19L3, BAZ2B, SREK1, CENPC, ZNF562, WDPCP, THADA, TPH2, RPAP2, ZNF736, N4BP2L2, RP11-365D23.4, KLHDC10, OLA1P3, PPIP5K2, DMTF1, IGFL4, ZNF431, RNF125, ALPK1, GUSBP2, RPS6KA5, UGGT2,
AC008173.1, RBM26, GALR1, TTC14, ZC3H11D, CFLAR, TRPM3, RP11-1023L17.1, ABCA9, SMG1, KMT2C, MPV17L, OGT, NKTR, ZNF37BP, TTC7B, SLC2A5, MYSM1, FAM228B, CMSS1, GOLGA2P5, ATP10B, ZNF37A, CLASP2, MCF2L2,
INTU, RP11-484L7.2, CCDC14, ORC4, KCTD16, BRWD1, FTO, PHF14, SPATA6L, ACSM2A, ARID1B, ASB3, RGPD5, CTD-2311M21.2, RABGAP1L, SZT2, EXOC8, RP3-522D1.2, EFHC1, REL, SHPRH, PKNOX1, CFAP69, ANKRD18A, TMEM161B,
RP11-1264N5.1, SNX18P3, RBM12B, ANGEL2, SLC35E3, NEGR1, MARCHF1, PRSS48, TUT4, ODF2L, HLA-L, SLC5A3, ACTR3B, HERC2P5, CPLANE1, STARD9, HERC2P8, RSRP1, FSIP2, MED28, ALG10B, ACADSB, KHDC4, SHROOM4, MCM9,
AC024560.3, HERC2P4, FRYL, ZNF26, ATAD2B, ATP9B, PUS7L, YAF2, FAR2P1, DTWD2, RP11-848G14.5, RP11-252A24.2, ATXN3, RP11-453N18.1, ZNF788P, MGA, ADAM32, ASPA, CCDC144A, VPS13B, SPICE1, BTAF1, NOTCH2NLA, USP34, CREBZF,
POTEC, SERPINA10, MLLT10P1, OPRD1, KANSL1L, ZNF814, POU5F2, POFUT3, DMAC2L, PFN1P2, SLC35A3, GCSAML, FRK, CAPS2, SFMBT2, CYP3A5, BMS1P1, SMG1P3, ZNF621, MBD5, ZNF891, DELEC1, DYNAP, SLC60A2, ATM,
RP13-33H18.1, METTL15, PPFIBP1, BRAF, ACP6, TRIM52, CDKL5, DNM3, PCDHA9, ANKRD12, SSTR2, KMT2A, UBN2, DUXAP9, DDX17, RDH16, OLFM5P, SMG1P1, ST8SIA4, POTEI, SCAF11, NIBAN3, TBC1D4, RYR2, ZBTB25,
CCDC122, PHC3, FBXO15, POLR2J2, ART3, EPC1, ZFPM2, DNHD1, RP11-9J18.1, HNRNPA1P54, ZNF587, ZFC3H1, RP11-226E21.4, RP13-210D15.4, CTD-2037K23.1, TAF1, GLIPR1L2, FNBP4, ACSF3, SFXN2, CCDC144NL, KANSL1, MEOX2, TPTE, MKLN1

Transcription factor: ZNF780A (zinc finger protein 780A)
